# PMC8906867-pbio.3001569.s011.xlsx-All Genes Up In HEK XBP1s-S11 Data List Of All Genes That Were Upregulated In HEK293DAX Cells For XBP1s Vs Basal EPHA3

Organism: Homo sapiens
Source: Enrichr library Rummagene kinases
Set type: gene sets mined from supplementary tables of open-access papers
Resource: https://rummagene.com/

Genes (409):
RAB24, TVP23C, CCPG1, FBXO16, AZI2, TM9SF1, RUSF1, SSR4, KIAA0513, ACP2, ZNF622, KATNB1, TMED2, PLOD3, RNASE4, YIPF2, EDEM3, HSP90B1, SEL1L, FANCG, CDK5RAP3, IDE, CLCC1, TBC1D30, MINDY1,
MBNL2, MGAT1, COPB1, FTSJ1, YIPF5, SYTL1, ATG13, TXNDC5, TIMM17A, ATP2A2, NANS, QPCTL, AACS, MPC1, ALG5, HERPUD1, TMEM214, DSTN, SLC7A11, SLC52A1, KLF15, SLC30A5, ATP8B2, SRP72, SHC1,
SLC6A9, SETD7, CPEB3, MGAT2, SPCS2, LMAN2, YKT6, ST6GALNAC4, STC2, SLC10A7, ZNF184, SLFN13, SLC1A4, RPN2, PREB, RNASEH1, KIZ, GABARAPL1, SLC50A1, MESD, RAB1A, ARFGEF3, BET1, TMED7-TICAM2, STX5,
FICD, ERLEC1, SRP54, RRP12, MORF4L2, PLPP5, RCN1, PPIB, PDIA4, PLOD1, CADPS2, SYVN1, UBA5, SLC35B1, SHCBP1, SSR3, UGGT1, COPE, MIA3, COPG1, NEDD4L, SEC31A, RWDD2A, PITPNM1, MLEC,
AARS1, TVP23B, SLC67A2, RAD9A, EIF2AK3, LRRC59, WFS1, GMPPA, TMEM45A, TRAM1, CTH, GRK4, MYADM, TCEAL9, SULF1, ERP44, RAB3D, GLRX, CREB3L2, XPOT, SIL1, TMEM120B, P4HB, SPCS3, LIPA,
SELENOM, CALR, LMAN1, MTHFD2, HDLBP, ODR4, GOLGA5, IKBIP, EDEM1, SND1, LRRTM2, TM9SF2, DAP, GOLPH3L, ARFGAP3, DAD1, CANX, FAM3C, MYDGF, STOX2, HSD17B4, SLC9D1, NOMO2, NUS1, PDIA3,
RPN1, PAPSS2, EEF1AKMT3, FKBP1A, ZNF267, GABARAPL3, NUCB1, TMED7, COPB2, SMIM14, SARAF, SEC24C, CALU, TMBIM1, DNAJC25-GNG10, SLFN11, GOLGA2, RNF113A, GORASP2, PDXK, PLPP6, HM13, SCFD1, SEC22B, SEC61G,
SLC35D4, MCTP2, SLC52A2, CRELD2, ARCN1, PDGFRL, RGS16, TSPAN13, CCDC163, CDRT4, AP3D1, SLC7A1, DHDDS, DERL2, TMED10, IMPDH1, HMGCS1, AKAP17A, GPHRA, FKBP1C, SELENOK, PDE4DIP, CREB3, TMED9, CEBPG,
ARF4, SLC2A14, JMJD6, KRT18, TMEM39A, TMEM132E, ENTPD7, XK, MSTO1, STARD5, MAN1A1, CBX4, EPRS1, FKBP10, FKBP11, PSAT1, CCDC181, LIMA1, FBN2, ARFGAP1, SLC35E1, LARP1B, SLC31A2, TSPYL2, HRK,
CBY1, ANXA6, SELENOS, TRIM27, ARHGEF37, HSP90B2P, RHOQ, HID1, FKBP14, SLC39A14, PYCR1, OS9, TTC17, WIPI1, DDX49, SEC11C, TMED5, EMC9, GLT8D1, CDR2, BHLHA15, STT3A, TMEM243, DERL3, FAM177A1,
MANF, TTLL7, CDC6, OSBP, GMPPB, PARM1, GOLGA3, GOLGB1, UAP1, SRP68, GOSR2, MRPL22, SDF2L1, FNDC3A, AKR1A1, MIS12, GFPT1, NUCB2, CCNYL1, GAP43, HYOU1, UFL1, SSR1, SEC24D, TMF1,
SEC63, ZNF3, UGDH, PIGH, DNAJC10, SRP19, AKAP17BP, SEC61A1, CISD2, ACADVL, FKBP2, SRPRA, NIPAL3, ERO1B, N4BP2, GALK2, ZNF526, SLC2A3, PDIA6, SURF4, OSTC, TMEM263, PRDX4, RFC1, TFG,
SLC7A5, CCNYL3, SERP1, USO1, KRT8, ZNF841, MTFR1, CALCA, SLC38A10, RABAC1, DNAJC12, ARMCX3, HBS1L, SEC13, SEC23B, XBP1, CCNC, HOXA11, UBE2O, UBXN4, CETN2, ATP8B1, SF3B5, SUCO, NHSL1,
GPR75-ASB3, SLC25A42, HK2, COG3, RRBP1, ZNF836, TIFA, NOMO3, MMP13, MACO1, PRSS16, DNAJC25, MOGS, SLC30A7, SEC23A, RAB39B, CHPF, HSPA13, DNAJB11, EDEM2, P3H1, PGM3, UBE2J1, STX3, WARS1,
SSR2, CDK2AP2, KDELR2, SHMT2, DNAJB9, UFM1, TMEM165, SEC62, SLC33A1, ARRDC3, TCEAL8, DDOST, ASB3, ALG12, COPA, TRIB3, PAIP2B, TXNDC11, ARF1, MAGT1, ARL1, KCNK6, TVP23C-CDRT4, HSPA5, ORAI2,
CCNYL2, B9D1, ACSS1, LOX, NOMO1, FNDC3B, GPHRB, KDELR3, MCFD2, SRPRB, TMED3, ALG2, MTDH, TTC7B, CNN2, RPL36AL, LTK, SLC39A7, TXNDC15, OLIG2, CKAP4, VCP, PDIA5, ENTREP1, SPRYD3,
PRRC1, FAM174B, RPL36A, DNAJC3, TBL2, SFXN3, NFXL1, DPAGT1, SEC61B

Study: PMC8906867
